Organism: Homo sapiens
Source: ChEA3 tissue library, urinary
Content: genes co-expressed with the factor in samples of this tissue

Co-expressed genes (300):
PLK1, UBE2S, FARSA, BYSL, GEMIN4, DNAAF5, CILP2, NEUROG2, VGLL2, POP7, SNRPC, PSMD3, SIGMAR1, DLX4, MYBL2, MAP6D1, TIGD3, FZD9, RFC2, NCDN, LHX2, MDH2, SLC35D3, WDR5, ZMYND19,
TUBG1, EIF3B, NEFL, TFDP1, MRM2, ENTR1, PSMB2, PRMT5, TMEM250, SAE1, REXO4, FBL, ZNF689, NOC2L, GATA4, POLE3, EN2, ADISSP, DCLRE1B, PLAC1, TRIP13, PMPCA, NUP188, LBX1, PPP4C,
THOP1, GRK6, RNASEH2A, SSRP1, C9orf40, RUVBL2, WNT10B, CDK5R1, USP39, CDCA5, IRAK1, LAS1L, CHAF1A, MCM2, ABT1, CDT1, RP11-251G23.2, NKX3-2, ASF1B, DAXX, CDC20, C19orf73, PRRT4, MCM7, SNAP47,
SNRPB, CARM1, NOLC1, COPS3, DEAF1, SRP68, MRPL37, PCMT1, IPO4, ARMC6, RAC3, TCOF1, BCL2L12, PDXP, SGTA, BRSK2, CCT7, UBE2O, PDCD2L, DPH2, WASF1, UBE2C, SYNGR4, EFTUD2, RPA2,
SNRPA1, KCNB2, PRPF4, HROB, POMGNT2, RAD54L, FEN1, KIF2C, CFAP119, EIF4A3, H2AX, PUSL1, ERAL1, PRDX4, GTF3C5, EDC3, POLR3H, RAE1, STIP1, EXOSC5, CDK5R2, XRCC6, PPIH, ZWINT, PA2G4,
PAQR4, CDC45, BIRC5, SENP3, TOMM40, PPM1G, CDC25C, B4GALT2, FNDC10, HIRIP3, MANEAL, TACC3, RDM1, PPIL1, B3GALT6, ENTREP3, POLD1, ATAD3A, PRDM13, TP73, DCTPP1, CTPS1, CDCA8, DHX16, CERS1,
TTLL12, NPAS1, SF3A3, NOP2, PCGF6, DLL3, KATNB1, DOLPP1, PPAN, MTFR2, GTSE1, PARP1, NT5DC2, EIF5A, NME1, EPOP, AURKA, KHSRP, AATF, MCM4, KPNA2, CLPSL2, ABCF1, CDX2, PPP2R5D,
POLD2, GEMIN8P4, NKX2-5, DLX1, ORC1, C17orf100, CDC25A, DPYSL5, THAP10, POLA2, PKMYT1, NCAPH, E2F1, DDX28, CDK4, RANGAP1, PRMT1, NT5C3B, SLBP, RNF40, MORF4L2, CDK16, SAC3D1, GBX1, MYBBP1A,
NSUN5, UFSP1, VARS1, NCAPD3, DPF1, REEP2, ISL2, CCDC86, TOB2P1, KIF4A, RRM1, USP11, GNL2, LSM4, C1QBP, ALYREF, SRM, LRWD1, PRC1, NABP2, IL17D, JPT1, KLHDC3, ISL1, DDX49,
ELK1, CCT3, XTBD1, ELOVL4, MLST8, KIFC1, C8orf33, TK1, TBL2, STRAP, EIF3I, HPRT1, NKX2-8, INTS5, MRTO4, RP11-573D15.1, MAD2L1BP, LTV1, PSMB1, DNMT1, MAZ, FUBP3, WDR46, CCDC137, INCENP,
INTS14, JPH3, ILF2, MESP2, BORA, LRR1, NAT10, ATP5MF-PTCD1, MARS1, ALDH18A1, BOP1, NUDC, RHBDL3, TEDC2, NELFB, MCM6, PYCR1, RASGEF1C, MRPL4, MPP2, MRGBP, NAA10, UHRF1, PRPF19, AURKB,
EIF2AK1, AAR2, SMKR1, CCDC140, OTX1, MCM3, MRPS34, FKBPL, DTL, DNTTIP1, MRPL12, MRPL10, ZNF777, CDC34, NUP62, CDC6, RANBP1, NOC4L, MEN1, TPX2, SAAL1, TMEM203, WBP11, GTPBP3, PITX3

Transcription factor: PRDM12 (PR/SET domain 12)
